# arthus reaction

Organism: Rattus norvegicus
Source: Rat Genome Database disease ontology annotations
Evidence codes: IDA direct assay; IMP mutant phenotype; ISO sequence orthology

A hypersensitivity reaction type III disease that is characterized by local vasculitis, has symptom pain, edema, hemorrhage, or necrosis, and has material basis in deposition of antigen-antibody immune complexes in vascular or serosal walls.

Genes annotated directly (4):
- Btk (Bruton tyrosine kinase): treatment, IMP PMID:22228807
- Cfd (complement factor D): IDA PMID:10605043
- Cx3cr1 (C-X3-C motif chemokine receptor 1): ISO PMID:23470165
- Fcgr2a (Fc gamma receptor 2A): treatment, ISO PMID:10762218

Identifier: DOID:1556
Synonyms: arthus phenomenon; arthus type urticaria
Parent terms: is a hypersensitivity reaction type III disease
